Cancer-associated fibroblast, Colon
Homo sapiens, CellMarker 2.0

Papers: Biological heterogeneity and versatility of cancer-associated fibroblasts in the tumor microenvironment. Oncogene 2019 (PMID 30816343)
Tissue: Colon
Condition: normal

Marker genes (1):
- TNC (tenascin C): review (PMID 30816343)
